GO term: proline-rich region binding
Species: Drosophila melanogaster
Database: Gene Ontology annotations
Description: Binding to a proline-rich region, i.e. a region that contains a high proportion of proline residues, in a protein.
Identifier: GO:0070064
Parent terms: is a protein binding
Aspect: molecular function
Evidence codes: IGI genetic interaction

Genes annotated directly (1):
- Cortactin (cortactin): enables, IGI with mim PMID:20385776
